MASS syndrome
Homo sapiens, Enrichr library Rare Diseases AutoRIF ARCHS4 Predictions

Set type: genes associated with a disease
Resource: https://amp.pharm.mssm.edu/geneshot/

Genes (200):
ABL1, ACTN1, ACTN4, ADAM9, ADAMTS2, ADGRA2, AFAP1, AHNAK, AKT1, ANGPTL2, ANKRD52, ANO6, ANXA6, ARHGAP35, ARHGEF17, ATP2B4, BCAR1, BCL9L, BGN, BLTP2, BMP1, BOK, C1R, C1S, CALD1,
CAPN2, CAVIN1, CCDC80, CCN2, CD151, CDC42BPB, CDC42EP1, CDH11, CHAD, CHPF2, CIC, CKAP4, CLIC4, CNOT12, COL12A1, COL16A1, COL18A1, COL1A1, COL3A1, COL4A2, COL5A1, COL5A2, COL6A1, CRIM1, CRTAP,
CTDSP1, CTDSP2, CTNND1, DDR2, ECE1, EFEMP2, EHD2, EPAS1, ERF, ERGIC1, ESYT2, EVC, EXT1, FAM120A, FBLN2, FGFRL1, FKBP10, FLNA, FLNB, FN1, FNDC3B, FRMD6, FSTL1, FURIN, FZD4,
GALNT10, GANAB, GASK1B, GNG12, GPR107, H6PD, HDAC7, HDLBP, HEG1, HSPG2, HTRA1, IGF2R, IGFBP4, IGFBP7, IL13RA1, IL6ST, INF2, INPPL1, INTS1, ISY1-RAB43, ITGB1, ITGB5, JCAD, KANK2, KHNYN,
KIF13A, KIF1C, KIRREL1, LAMA4, LAMB1, LAMB2, LAMC1, LASP1, LATS2, LMO7, LOXL2, LRP1, LRP10, LTBP1, LTBP2, LTBP3, MARVELD1, MGAT4B, MICAL2, MINK1, MOGS, MPRIP, MRC2, MXRA8, MYH9,
MYL9, MYO1C, MYOF, NCOR2, NDST1, NEK7, NFE2L1, NIBAN2, NID1, NID2, NOTCH2, NTN4, NUCB1, OSMR, PACS1, PALM2AKAP2, PARVA, PDGFRB, PICALM, PIEZO1, PLOD1, PLOD2, PLXNB2, PLXND1, PRRX1,
PTK7, PXDC1, PXDN, PXN, RAB11FIP5, RP11-958N24.1, RRBP1, RXRA, SEC61A1, SELENON, SERPINH1, SETD7, SH3PXD2A, SHC1, SLC12A4, SLC39A7, SLC4A2, SNX33, SPARC, SPTBN1, SUPT6H, TAOK2, TBC1D2B, TEAD1, TFE3,
TGFBR2, TGOLN2, THBS1, TIMP2, TLN1, TNRC18, TNS1, TNS2, TNS3, TPM4, TRAM2, TRIM8, TRIO, TRIP12, TSPAN9, UBR4, UPF1, VCL, WDR1, WDTC1, YAP1, ZC3H7B, ZCCHC24, ZDHHC5, ZSWIM8
